oxidized purine nucleobase lesion DNA N-glycosylase activity
Schizosaccharomyces pombe, Gene Ontology annotations

Catalysis of the removal of oxidized purine bases by cleaving the N-C1' glycosidic bond between the oxidized purine and the deoxyribose sugar. The reaction involves the formation of a covalent enzyme-substrate intermediate. Release of the enzyme and free base by a beta-elimination or a beta, gamma-elimination mechanism results in the cleavage of the DNA backbone 3' of the apurinic (AP) site.

Identifier: GO:0008534
Synonyms: oxidized purine base lesion DNA N-glycosylase activity
Parent terms: is a oxidized base lesion DNA N-glycosylase activity
Child terms with annotated genes: 8-oxo-7,8-dihydroguanine DNA N-glycosylase activity (2)
Aspect: molecular function
Evidence codes: IMP mutant phenotype

Genes annotated directly (1):
- nth1 (DNA endonuclease III): enables, IMP PMID:12675805

Further genes annotated to more specific terms (1):
myh1
